Organism: Mus musculus
Source: MSigDB 2026.2.Mm, GO biological process

Members (57):
Adar, Arf1, Atf2, Bax, Calr, Ccl19, Ccl5, Chuk, Crebbp, Cxcl10, Ddx3x, Ext1, Flt3, Fmr1, Gbf1, Gli2, Gm11772, Gsdme, Hif1a, Hsp90aa1, Ifi44, Ifi44l, Ifih1, Ifnb1, Igtp,
Ikbke, Il12a, Il21, Il6, Irf3, Irf5, Irgm1, Irgm2, Lgals8, Lgals9, Mapk11, Mapk14, Mir181b-1, Mir499, Mmp12, Nfkb1, Nlrp3, Penk, Pou2af1, Pou2f2, Riok3, Rrp1b, Smad3, Tgfb1, Tlr3,
Tlr7, Tomm70a, Trim6, Vwce, Wdfy4, Zc3h12a, Zc3hav1

Set: GOBP_CELLULAR_RESPONSE_TO_VIRUS
cellular response to virus
Exact source: GO:0098586
